Compound: Pivampicillin
Species: Homo sapiens
Database: Probes & Drugs

Targets (11):
- MRCB: inhibitor; drug target
- MRCA: inhibitor; drug target
- FTSI: inhibitor; drug target
- CYP3A4 (cytochrome P450 family 3 subfamily A member 4): biochemical pActivity 5.3
- MRDA: inhibitor; drug target
- DACA: inhibitor; drug target
- CHRM1 (cholinergic receptor muscarinic 1): cellular pActivity 4.64
- PTGS1 (prostaglandin-endoperoxide synthase 1): biochemical pActivity 5.13
- DACB: inhibitor; drug target
- DACC: inhibitor; drug target
- PBPA: inhibitor
